# clathrin complex

Organism: Homo sapiens
Source: Gene Ontology annotations
Aspect: cellular component
Evidence codes: IBA biological aspect of ancestor; IDA direct assay; IEA electronic annotation

A protein complex that consists of three clathrin heavy chains and three clathrin light chains, organized into a symmetrical three-legged structure called a triskelion. In clathrin-coated vesicles clathrin is the main component of the coat and forms a polymeric mechanical scaffold on the vesicle surface.

Genes annotated directly (8):
- BAIAP2L2 (BAR/IMD domain containing adaptor protein 2 like 2): part of, IDA PMID:21401524
- CLTA (clathrin light chain A): part of, IDA PMID:4066749
- CLTC (clathrin heavy chain): part of, IDA PMID:4066749; IEA; IBA
- CLTCL1 (clathrin heavy chain like 1): part of, IEA; IBA
- SCLT1 (sodium channel and clathrin linker 1): part of, IEA
- SCN10A (sodium voltage-gated channel alpha subunit 10): part of, IEA
- VPS33A (VPS33A core subunit of CORVET and HOPS complexes): colocalizes with, IDA PMID:21411634
- VPS41 (VPS41 subunit of HOPS complex): colocalizes with, IDA PMID:21411634

Identifier: GO:0071439
Synonyms: clathrin triskelion
Parent terms: is a membrane protein complex; part of clathrin coat
